Increased red blood cell count
Homo sapiens, Human Phenotype Ontology gene annotations

An abnormal elevation above the normal number of red blood cells per volume in the circulation.

Identifier: HP:0020059
Synonyms: Increased RBC count
Parent terms: is a Abnormal red blood cell count

Genes with this phenotype in their diseases (1):
- HBB (hemoglobin subunit beta): Hemoglobin E disease (ORPHA:2133, very frequent)
